STK16 (serine/threonine kinase 16)
Homo sapiens, KEA3, prePPI library

Content: binding partners predicted by PrePPI

Interacting proteins (233):
FLACC1, RPIA, CAMKK2, PTK2B, MINK1, DRG1, IRAK1, MAP2K3, MAP2K6, IKZF3, PCSK5, TGFBR1, STUB1, MIIP, KRTAP26-1, YWHAZ, ACVR1, INCA1, CSNK2B, RB1, CDK16, EZR, EXT2, FYN, PDPK2P,
PLSCR3, CHEK1, MEOX2, GRB2, DNAJA3, TRIB3, IKBKB, CDK3, STK16, BMX, SRPK1, MMS19, MAP2K1, RASA1, CSNK2A2, TSSK3, STK11, KRTAP10-7, AHCY, ERBB2, CSK, CCNB1, MAP3K1, REL, GRK5,
KCTD14, AKT1, ARAF, CDC42, CCND3, YWHAE, TRAF3IP2, RAD23B, STK4, KCTD17, FKBP4, CHEK2, VCP, BAG3, NPM1, TRIM42, PRKCD, PRKCI, BRCA1, STK25, HSPA8, PAK5, MAPK1, TAOK2, NRBP1,
NOTCH2NLA, PRKAA1, NIF3L1, H3C1, YWHAG, POMK, PLSCR1, ABL1, PAK2, CCNG1, MAP2K7, TUBB4B, MAP3K7, USP39, HNF4A, PRKCZ, PRKAB1, DDR2, ILK, EEF1G, CSNK2A1, CCND1, DVL2, MELK, ITK,
ROCK2, TGIF1, CDK10, CCNA2, SRPK2, SNRK, PAK4, RPS6KB2, TCF4, TP53RK, HSPA4, CDK5, EFEMP2, PDPK1, YWHAH, CNTF, NEK6, PRKACA, MAP2K2, IKBKE, ULK1, PLK1, SRC, H3-3A, TP53,
PKN1, ELK1, PAK6, NAGK, SAXO1, CCND2, RFX6, MAPK11, RPS6KA1, NHERF1, CDK9, JAK1, MAPKAPK5, CALCOCO2, SKIL, PLS3, YWHAB, CCNE1, CFL1, MAP2K5, LYPLA1, MAPK3, ULK2, HSP90AA1, ARFRP1,
PRKAG1, PRKAR2B, PRKAR2A, RHOA, SGK3, LYN, CDK7, CCNA1, KRTAP10-3, LIMK1, PASK, MBP, EP300, CSNK1E, MGAT5B, RAD50, CSNK1D, GRK2, STK3, CDK4, GSK3A, PAK1, SUMO1, YWHAQ, UBL4A,
RPS6KB1, STK24, MKKS, NCK1, ADAMTSL4, PSKH1, CRX, KRTAP10-8, TAOK1, BRAF, KRTAP13-1, SPRY2, SHC1, VHL, PRKCA, MAP3K20, TCF12, MAPK14, MTOR, TRIM28, PRKACB, TRIP6, PHKG2, CNPPD1, KRTAP10-9,
BCAP31, MAPKAPK3, EGFR, PSMD4, FGFR1, AKT2, PAK3, MAPK8IP3, RAF1, TRIM27, EBLN2, STAT1, EFHC2, CCDC33, PRKCQ, MAPKAPK2, CDK8, CDC37, TLE5, CSNK1A1, HDAC1, GSK3B, AURKA, CDK1, PTK2,
DAPK3, TCP1, TNFAIP1, CLK2, CDK2, ICA1, MTUS2, ULK3
